# ubiquitin-dependent endocytosis (GO:0070086)

Organism: Mus musculus
Source: miEAA, GO Annotations indirect mature

microRNAs (12):
mmu-miR-3095-5p mmu-miR-106a-5p mmu-miR-291b-3p mmu-miR-17-5p mmu-miR-106b-5p mmu-miR-93-5p mmu-miR-290a-5p mmu-miR-292a-5p mmu-miR-466q mmu-miR-124-3p mmu-miR-20a-5p mmu-miR-20b-5p
